Glycerol Metabolic Process (GO:0006071)
Homo sapiens, Enrichr library GO Biological Process 2026

Set type: genes annotated to a Gene Ontology biological process
Resource: http://www.geneontology.org/

Genes (11):
- GOT1 (glutamic-oxaloacetic transaminase 1)
- GK5 (glycerol kinase 5)
- GK (glycerol kinase)
- ANGPTL3 (angiopoietin like 3)
- PGP (phosphoglycolate phosphatase)
- TPI1 (triosephosphate isomerase 1)
- TKFC (triokinase and FMN cyclase)
- GK3 (glycerol kinase 3)
- COQ3 (coenzyme Q3, methyltransferase)
- GK2 (glycerol kinase 2)
- COQ2 (coenzyme Q2, polyprenyltransferase)
